Organism: Homo sapiens
Source: Human Protein Atlas

Genes (183):
RPL3L, VGLL2, ART3, DAPK2, PPDPFL, MED13, DUSP29, IP6K3, SMCO1, SNTA1, CASQ1, PSKH1, LRRC20, TMEM38A, MNAT1, NXN, LMAN2L, TNKS2, TRIM45, NEO1, DAB2IP, AAMDC, ZNF784, CACNG6, ZNF213,
PCNT, YIPF7, COQ10A, CPED1, ANKRD52, RUSC2, PLPP7, TRIM7, GBX1, CACNB1, SNX1, MRPL19, KLHL33, MYOZ3, PRKAG3, MYH1, STAC3, ACTA1, CLCN1, MAMSTR, PHKA1, ENSG00000268790, EMC10, FSD2, SLC25A12,
RFX7, VPS13A, AGBL1, MSS51, KCNA7, SBK1, CASTOR2, CMYA5, ABRA, SLC35E4, KCNQ5, FHL3, RBM24, POPDC1, ANAPC1, SMTNL2, ABCA5, DENND2C, MYH2, ENSG00000273049, USO1, NREP, MAP2K6, TMOD4, MN1,
PEBP4, P2RX6, CACNG1, EIF2B3, SMTNL1, MACROD1, UNC13B, OIP5, CACNA2D1, ACTN3, TMEM143, TMEM161A, PYGM, DEPTOR, LRRC30, ADCY2, CAP2, MYOD1, SESN1, PHKG1, MYLK2, NKAIN1, ALPK3, CMSS1, ASB14,
CHAD, MIA2, KCNS3, MYL1, CAND2, RCL1, TBX15, TMLHE, ITIH6, DAG1, HECTD2, HSF2, NPHP1, NEDD4, CLEC3A, MYOT, MYOZ1, KANTR, LRRC38, UBFD1, KBTBD13, SEMA6C, THRAP3, USP54, MYPN,
ENSG00000284057, HDAC4, UBE2G1, RAD52, PDE4D, ANKRD46, CEP85, DDIT4L, ART1, ZHX1-C8orf76, MYLK4, FBP2, PHTF2, SCN4A, MRS2, NOS1, TEAD4, PGM1, MED14, GTF2IRD1, ZNF346, LRRC66, SLC36A2, ENSG00000286143, NT5C1A,
FILIP1L, PPP1R3A, PPP3CB, GCFC2, SYPL2, ATXN7L2, NEK10, PCBD2, AMPD1, RYR1, PPTC7, CACNA1S, NMNAT1, ANO5, CUTC, FBXO32, PRKRIP1, DHRS7C, SRL, MAST2, MYBPC2, RASA4B, ENSG00000270249, EYA4, NFS1,
AGL, ZNF341, SLC29A2, SPTB, GPATCH8, ENSG00000271810, ATP2A1, JPH1

Gene class: Single cell expression cluster 36: Skeletal myocytes - Muscle excitation & contraction
